Organism: Rattus norvegicus
Source: Gene Ontology annotations
Aspect: biological process
Evidence codes: IEA electronic annotation; ISO sequence orthology; ISS sequence or structural similarity

Genes annotated directly (4):
- Mef2c (myocyte enhancer factor 2C): involved in, ISS; ISO
- Tnfaip3 (TNF alpha induced protein 3): involved in, IEA; ISO
- Rc3h1 (ring finger and CCCH-type domains 1): involved in, IEA; ISO
- Pkn1 (protein kinase N1): acts upstream of or within, ISO

Further genes annotated to more specific terms (6):
- Ada (adenosine deaminase)
- Foxj1 (forkhead box J1)
- RT1-DMa (RT1 class II, locus DMa)
- Tnfrsf13c (TNF receptor superfamily member 13C)
- Tnfsf13 (TNF superfamily member 13)
- Tnfsf13b (TNF superfamily member 13b)

GO term: regulation of germinal center formation
Any process that modulates the frequency, rate, or extent of germinal center formation.
Identifier: GO:0002634
Parent terms: is a regulation of adaptive immune response based on somatic recombination of immune receptors built from immunoglobulin superfamily domains; is a regulation of anatomical structure morphogenesis
Regulates: regulates germinal center formation
Child terms with annotated genes: negative regulation of germinal center formation (2); positive regulation of germinal center formation (5)
